laminin-311 trimer
Canis lupus familiaris, Gene Ontology annotations

A laminin complex composed of alpha3, beta1 and gamma1 polypeptide chains.

Identifier: GO:0005611
Synonyms: laminin-311 complex; laminin-6 complex; laminin-6A complex
Parent terms: is a laminin trimer
Aspect: cellular component
Evidence codes: IEA electronic annotation

Genes annotated directly (3):
- LAMA3 (laminin subunit alpha 3): part of, IEA
- LAMB1 (laminin subunit beta 1): part of, IEA
- LAMC1 (laminin subunit gamma 1): part of, IEA
